# CHROMATIN SILENCING COMPLEX

Organism: Homo sapiens
Source: Enrichr library COMPARTMENTS Curated 2025
Set type: proteins located in a subcellular compartment
Resource: https://compartments.jensenlab.org/Search

Genes (9):
RB1, BAZ2A, SIRT1, RRP8, SUV39H1, L3MBTL1, BAHD1, SIRT2, CBX3
